GO Cellular Component Annotations 2025
Organism: Homo sapiens
Source: Harmonizome
curated annotations of genes with cellular components

## RNA-directed RNA polymerase complex
A protein complex that possesses RNA-directed RNA polymerase activity. (Gene Ontology, GO_0031379)
Genes: TERT

## RNA polymerase I core factor complex
A RNA polymerase I-specific transcription factor complex that is required for the transcription of rDNA by RNA polymerase I. In yeast the complex consists of Rrn6p, Rrn7p, and Rrn11p. (Gene Ontology, GO_0070860)
Genes: TAF1B

## zeta DNA polymerase complex
A heterodimeric DNA polymerase complex that catalyzes error-prone DNA synthesis in contexts such as translesion synthesis and double-stranded break repair. First characterized in Saccharomyces, in which the subunits are Rev3p and Rev7p; a third protein, Rev1p, is often associated with the polymerase dimer. (Gene Ontology, GO_0016035)
Genes: MAD2L2, POLD2, POLD3, REV3L

## Toll-like receptor 2-Toll-like receptor 6 protein complex
A heterodimeric protein complex containing Toll-like receptor 2 (TLR2) and Toll-like receptor 6 (TLR6). (Gene Ontology, GO_0035355)
Genes: TLR2, TLR6

## cytoplasmic side of trans-Golgi network transport vesicle membrane
Genes: AP4B1

## interstitial hexagonal collagen network
Genes: COL10A1, COL8A1

## trans-Golgi network transport vesicle membrane
The lipid bilayer surrounding a vesicle transporting substances between the trans-Golgi network and other parts of the cell. (Gene Ontology, GO_0012510)
Genes: AP2A1, AP4B1, NCALD, RASSF9, SYNRG

## Toll-like receptor 1-Toll-like receptor 2 protein complex
A heterodimeric protein complex containing Toll-like receptor 1 (TLR1) and Toll-like receptor 2 (TLR2). (Gene Ontology, GO_0035354)
Genes: TLR1, TLR2

## endoplasmic reticulum tubular network membrane
Genes: ATL2, ATL3, BCL11B, LNPK, RTN4

## external side of apical plasma membrane
Genes: ABCB1, ABCC4, ABCG2, LCT, SLC38A1, SLC7A5

